Organism: Homo sapiens
Source: miEAA, miRBase Seed family mature

microRNAs (1):
hsa-miR-7976

microRNA set: GCCCUGA
